myeloid dendritic cell activation
Macaca mulatta, Gene Ontology annotations

The change in morphology and behavior of a dendritic cell resulting from exposure to a cytokine, chemokine, cellular ligand, or soluble factor.

Identifier: GO:0001773
Parent terms: is a myeloid leukocyte activation
Child terms with annotated genes: myeloid dendritic cell activation involved in immune response (3); myeloid dendritic cell differentiation (9)
Aspect: biological process
Evidence codes: IEA electronic annotation

Genes annotated directly (1):
- PYCARD (PYD and CARD domain containing): involved in, IEA

Further genes annotated to more specific terms (11):
BATF, BATF2, BATF3, CAMK4, CSF2, DCSTAMP, DHRS2, DOCK2, IL4, SLAMF1, UBD
